central part of MPO
Mus musculus (genes given as human orthologs), Harmonizome dataset Allen Brain Atlas Adult Mouse Brain Tissue Gene Expression Profiles

Set type: tissue
Association: gene-tissue associations by differential expression of gene across tissues
Measurement: gene expression by in situ hybridization

High expression (840):
PBX1 MAP3K11 ING5 CIRBP RALB GLG1 METTL1 HEATR1 TAAR5 TEX22 RPL3L TTLL4 PRPF3 PGR NR2F2 NTS CCNJ ABCD3 CHD1L ULK3 UBA1 C14orf180 FXYD4 BSDC1 SIGIRR
TMEM190 NIPAL4 RNF186 RP1L1 KLHL36 NFKBID BLCAP JMJD8 ACTRT2 TSLIG3B APBA3 NUFIP2 HESX1 KPRP KTI12 ACVRL1 ZNF518A INHBE ATXN7L3B CAV3 TFDP1 RNF213 BORCS5 PFDN4 MAPKAPK5
SLC67A1 RNASE13 VCPKMT ADAMTS18 HSD3B1 PRG3 CPSF4L CATSPERB PRPSAP1 PCDH8 ABCB7 RTL3 C1QTNF6 MKNK1 UBE3A HOXA7 DERL3 SLC25A34 HOXA10 RPS19 MAMSTR PIK3C2G ZFP30 PLIN5 GC
CDK5RAP3 CYB561D1 NDFIP1 CDK2 BRWD1 SCML4 SLC6A18 DNTT TTC24 LCN2 TBC1D10C RABIF VGF ANKRD34A MIS12 CCDC39 VAV1 TRH CTSK GPC3 N4BP2L1 GNB3 GEMIN5 ABCB10 CCDC18
LECT2 FGF23 ADAM30 ARVCF MEST RPS15 CORO1C BAG2 CTH SPMAP2 CYBB PLA2G4B BYSL NXF1 PEG10 GPR50 RAB27B GCC1 MBD3L1 NUDT16 TRAT1 FAM50A PRPSAP2 TMEM161B ZNF593
YBX2 ZNF383 DCP1B PLCB2 METTL2A ANAPC4 DDX19B DLGAP5 TUBG2 ZBTB5 IL27RA DHFR BNIPL LRRC10 PCDHA2 CEBPE CYB561D2 HDGFL3 CANX RSPO1 ASIC3 STOX1 ADAM28 RHBDD2 MAGED1
PLAAT1 LARS2 SDK1 CASTOR1 GAL YIPF7 FAM13C MYO15A PHF13 CLEC4G KLF4 STRIP1 ZFP57 SLC14A2 SDF4 CDK5RAP1 REG1B POLQ RESP18 RAB4B SLC6A16 SENP7 OIT3 ANKRD9 EXOC3L2
ARL5B FTSJ3 P3H3 IGBP1 FOXD4 ANKRD2 EID2B CD247 SLC13A1 KCNK16 FCRLA EPM2AIP1 DNAJB4 GUCD1 WNT8A RPP40 IFIT1B PNOC REG4 MAJIN RXFP3 CNPY3 GNPAT PHC3 USP27X
RPS21 COL4A3 SYNGR2 NCR1 MTTP NYNRIN HS6ST2 SYNJ2BP ZNF688 PIR SEMA3C IZUMO1R MXD3 STARD3NL CD53 ASB7 CMPK1 MAST2 SPATA21 NUP58 TLR8 P2RY6 PRSS57 TAC3 SZRD1
ALPK3 KLRB1 C17orf58 ADGRG6 EFNA5 LTF TCTN2 HK3 F9 OR1L6 ARID3A PRPF38A EXOSC7 FERMT1 SMARCA4 G6PC1 SLC37A1 SLC38A10 ZDHHC21 TMEM217 LYPLAL1 PCDH17 MESD TEAD4 TOP3A
INKA1 NIPSNAP3A TCEA2 RNF183 CNOT6L CYP26A1 CABYR COL9A2 PTRH2 SGO2 CHD4 BICC1 GARNL3 CPB2 RFXANK GDPD2 UQCRC1 LAMA4 AR REG1A FLNA XPC CRELD2 LMAN2L ESR1
LMOD3 VSIG2 TXNDC11 TRABD SOCS3 SASS6 TUB FRMPD2 ARL4A SCAP USP11 EPCAM CRIM1 TOP1MT CFB CHTF18 PAFAH1B2 SOD3 MAP6D1 TAF6 ZNF483 TAAR6 CPXM1 TCIRG1 PLA2R1
MAGED2 AVP NRG4 SVBP RPN1 BUB3 MS4A5 SYNGR3 PODXL2 NAA30 CADM1 COLEC11 TMEM183A GRTP1 MYG1 GYS1 ERG PPP1R14C SLC15A3 FGF3 MUC13 ARR3 TPO TGM4 MPO
DERL2 PSD FSTL5 ANAPC5 VPS53 CCT6B CDC7 CCDC8 CYP1A1 GABRQ GABRR2 KRT14 SLC30A8 ZXDC CHST3 TDRD1 DBX2 BEGAIN MPLKIP PCDH11X FGD6 CSPG5 PPP1R26 HES1 REV3L
PPWD1 CHAF1A SSBP4 KLHL21 MNT OBSCN AP4M1 PLK4 PEX7 PTPRG MOB3B C1S CIB2 RIPK3 RSPH3 HORMAD2 INSL5 TDRD6 CHRNB1 CCDC15 MECP2 SH3BP5L DICER1 AWAT2 GALNS
SULT1B1 NXPH3 ST7 GALNT1 ARHGAP27 ERP29 CALCR MINAR2 RABL2A ZPBP CELSR3 FMNL3 MRGPRE GRAMD1A RIN3 CPSF7 FCER1G TMEM86A VMA22 SHMT1 BIRC2 RBBP6 PAPPA HOXA4 C4orf33
TCF21 HPS1 CAMP POLA1 RCN3 RBP3 WBP1 DLG5 RLBP1 GPR62 TMEM101 MYCBP2 FAM111A CNN2 TRPC5 WDR12 RPS3 RAB3IL1 CCDC138 CACUL1 CCDC90B SCAMP4 BCS1L CPLANE1 OXT
SHROOM1 CD99L2 DDX55 MTIF2 EIF6 LIPH MFAP2 N4BP3 LGALS12 IGF2BP1 FAM227A MTMR9 TNFAIP2 LRRC45 FSCN2 GPR22 E2F3 TBC1D21 ARMC10 ENTPD8 LRRC40 DDO CETN2 RGS10 ZBTB12
SLC30A1 DYNC2H1 ZFR ART1 PPP4C MMP12 POLR1D ATG16L2 PDX1 HPD FHAD1 NMNAT1 FBXL4 C19orf44 SCARA5 CIMAP1C AHCY HERC1 PEX3 HPGDS BAG4 MED7 RHBDF1 ZNF362 DCTD
VCL SELL NGB CTXN2 CYP24A1 MAIP1 B3GALNT1 PPRC1 PPP1R3G HOOK3 MTIF3 ITPRID1 RNASE1 TCF3 TERF1 ZFHX3 WWOX IDH1 FUBP1 OR1Q1 ARRDC2 CIMIP6 SLC5A11 TRMT6 UGT3A1
TOMM20 ATOH1 VAX1 MTNAP1 CMTR1 TUT1 ALX3 AKR1D1 FOXJ2 TEAD2 AQP8 GAS2L1 OR13A1 L3MBTL1 ZMYM6 ZNF846 ZNF839 ARL6 RAD51B OR4K5 ICAM1 ZNF202 MED10 FIBP PAK1IP1
PIK3IP1 CUL4A FNDC9 ISX WNT16 MYPN CASR RPL8 TLL2 AP4E1 MMP7 LOC102288414 CDC25A S100PBP PLPP2 HNRNPD GNAT2 EPYC RWDD2A POLR3C IKZF3 NUF2 RD3 ONECUT1 PALS2
CYP17A1 ASCL1 PCYOX1 HMGB4 IDH2 COL15A1 TP53BP1 PSAPL1 PRMT1 LMAN1L CRTC3 EPB41L4B PSMD14 SYT10 MRPL43 BLK SH3YL1 ARHGAP36 CD300LG MZT1 SMARCA1 GPX8 HAO2 KDM5A TAF12
IL17B CDKN2C ASB15 NUDCD2 EEF1B2 PRDM10 ADRA2A CYB5D1 TGM6 ALDH18A1 FBXO4 PLA2G6 THAP4 IMPG2 ZCCHC12 HYPK PRSS50 CCN4 ALOX15 SGCG IFT81 NOS3 OR4M1 TAF9B GALNT16
EPO TOM1 PRDM4 FBXO10 DONSON ANKS4B KRT24 GFRA3 H2BC10 NEMP2 ZPLD1 TRIL RER1 RORB P2RY14 XDH CCDC83 GNPDA2 CASD1 PSMB8 CDHR2 SFXN2 NTN4 ANO2 ZNF263
TXNDC5 RTN4IP1 HAPLN1 SYCN TSR2 LIG1 APPBP2 FKBP6 KRT84 CLRN3 SLC5A8 GCLC CPA1 SEZ6L DDB2 PCSK1N MAGOHB HSD17B10 FXYD6 TAB1 PIGY CENPM PLSCR1 ALKBH3 GET1
KCNK10 PHF5A TFAP2E SPINK1 DNMT3B ZDBF2 PACRGL URI1 TBX2 CAMKMT TCP11X2 METAP1D ARMCX3 TFR2 KLHL10 MESP1 IFT74 GOLPH3L TMEM53 BSPRY AWAT1 PRMT2 DDX39B RFTN1 METTL18
ZNF208 GAREM1 SMTNL2 PRDM1 GABRB1 PUS7 ATP7B ZNF551 RBL1 TMEM89 ELL3 USP29 BRD1 DOCK6 LRRC2 SSH1 RDH12 USP30 VWA5A LOC728392 OR9A2 ITIH1 NLRX1 MARCHF7 AFF4
NNAT BANK1 CTDSP1 MMP15 DMBT1 PAPSS1 PLA2G4F HYAL1 SFXN1 KRT17 UPK3BL1 CASP3 SLC9B1 GNL3L BCR BMF SURF4 FANCL F10 PXK FNDC7 TMPRSS11D RTL8B ALKBH8 BBOX1
INHBC EHMT1 MANSC1 DNAH1 SAMD14 OSGIN1 TEX44 HDAC6 SPCS2 LAT2 COQ10B EEIG1 ALPG PAK2 RAD9A ENO4 PHTF2 ARMCX5 RNF139 PTPRO SDC4 ZNF518B ZFHX4 SLC39A11 NAA35
ENKD1 C1orf210 SSC5D ITGAL ZFP42 ATP11B SCG2 RPL23 GRIK1 DENND1A CD300LD PDZRN4 ADAM12 RPN2 DPH6 PACC1 SNRNP70 SLC35H1 DNASE2 TBCB MRPL35 MOSMO IRF2 ODF2L MBL2
RHBG ADAM29 GTSF1L AMIGO2 SSR1 AGPAT1 PLA2G3 AURKAIP1 SPEM2 SLC26A1 DKK4 OS9 PPCDC ISG20L2 HSF4 CEP250 TYW3 COQ8B TMEM215 GGA2 PLAC1 HSCB TEKT1 ORMDL1 RIPPLY3
DAPL1 SHE NLRP5 ALPI AIF1 AMY2B CSRP2 PSME3 GNAI3 MPP7 ZBTB21 REG3G CD79A VTI1B XXYLT1 PNRC2 N4BP2L2 THBS1 CACYBP IRF8 ZNF23 PCTP UNK CCL24 ANKLE1
FUBP3 VPS28 IMPG1 STPG4 RNPC3 LSM14A PDE11A FAM221A USE1 ZFP69 ALOX12 TMC4 ANGPTL1 KRCC1 B3GNT8

Low expression (740):
HS1BP3, UBAC1, NFYA, BZW2, NYAP2, ZC3H4, STAG1, PPP1R3D, WWP1, MFAP3L, ACTL6A, CPS1, TMEM232, STRIP2, TSNAXIP1, ANKLE2, ZBTB39, TOMM22, ZNF559-ZNF177, ZFP62, LIG4, GTF2E1, PPP2R1B, HKDC1, MRRF,
VPS13A, PAN2, KANSL1L, BTBD8, NUAK2, TRIM33, KCNJ11, GPR12, TSTD1, ZDHHC24, CBL, KAZALD1, SLC34A3, NCAPD3, MTHFD2L, ENO1, SHISA4, NMRK2, TIMM8A, TBL1XR1, CENATAC, PAQR9, PDE7A, FBRSL1, UBE2G1,
PACRG, RLIM, ARHGEF37, KCNJ3, ARHGEF28, TIGD5, ZMAT3, IRAG2, UGT1A6, HDAC1, DTD2, KDM7A, MBD1, RWDD1, C2orf69, GDPD5, TMEM263, INTS6L, MAN2A1, CPLX3, LATS2, CELSR2, AGPS, C8A, EML4,
DEXI, NCAPD2, SAMM50, KIF20A, EHBP1, SPATA46, P3H2, HOXD1, RMND5A, INHBA, ARL8B, TP63, SYDE1, CBY3, TMEM81, ST3GAL6, TMEM267, ASAP1, POLG, OTOP1, ADCY1, MRPS2, ZBTB10, RAB3IP, RAPGEF5,
DPH1, PGBD5, PYGO2, SV2B, TRADD, ENY2, ZNF180, HECW1, FBXO46, DGLUCY, GNB5, TSEN54, SCNN1B, ATG9A, COMMD9, WFDC8, UFD1, EHD1, ITGA6, SSTR5, GK5, AKR1C3, RSPO4, GLCCI1, CYP4A11,
NAALADL2, PDGFA, TOB2, TOGARAM1, NOTCH1, DNA2, TAS2R31, KCNMA1, CYP2R1, NCOA1, GPR152, FYRD1, STBD1, FAM131B, POLR3A, RHOU, SORT1, TSPAN5, CFAP57, HCFC1R1, SHMT2, CDK5RAP2, DNAI2, RDM1, PFAS,
COLGALT2, GAPDH, MZB1, UEVLD, GOLIM4, DUSP13B, PTPN20, EPN3, SUN1, RPS6KA3, ODAD1, TNMD, FBXW8, PRKD2, PREB, NOL10, ILRUN, TBC1D2, MIPOL1, PIN4, SLC10A6, PRRT3, QTMAN, CEP76, PHF24,
DDX51, CEP72, PRCP, TRAK1, TAF2, MKKS, IGF1R, GBGT1, SAE1, OARD1, RAPGEF2, LMNB1, FOXI1, ZBTB26, DCAF6, HEXA, MRPL4, MED12, ARHGEF2, GRAMD1B, HNRNPA2B1, SMC2, EIF3J, CRAMP1, WASF3,
PCK1, TCF19, DIO2, NDP, BAP1, EIF2AK3, SCRN3, KCND1, ACBD5, COX7A1, SOAT1, TIGAR, WDR75, PRSS56, MRPL3, ZNF174, DMGDH, INSYN1, TMEM150B, ACTG2, STYK1, HDAC9, S100A1, EIF2B3, USP5,
EIF2S3, ZBTB17, DCAF5, ZNF235, MAP1LC3A, BTBD1, PPP2R2A, CCNO, IFT88, FAM91A1, HOXC5, ERF, BHLHE23, SLC37A4, ITSN2, CNNM4, F5, KIF2B, FAM151B, MLXIP, LYSMD2, NDUFB3, BRAF, TTC28, PSMC3,
AKR1C4, CCDC93, MTPAP, CD164L2, C11orf87, RPGRIP1, ATP2C1, POLR1B, GTF2A1, GOPC, NUDT12, SNF8, TAF7L, MRPL57, SLC35F4, SYVN1, MIX23, NQO2, CBX6, FAM107B, CUL9, ZNF212, PGBDF, FERD3L, PCDHB3,
APEX1, AOPEP, CCDC43, PATJ, ZNF706, ATXN3, C4orf50, F2RL3, MREG, LRIG2, ME3, BARX1, PGCKA1, KLHL30, MED23, PEAK1, CCT8L2, RCBTB1, POLDIP2, TLR7, JAK2, EIF2A, TDRD9, JAG1, RLF,
ZNF382, ORC2, CCDC66, PRKAA2, EIF1AY, MCM2, REL, SLC29A2, HS6ST1, CCSER2, PLPP6, C1QTNF5, FARP1, SLC4A7, KRT77, BAG5, CEP43, DNAH14, WDR54, HMBOX1, EID2, SEC14L4, CDK14, ADGRE1, HERPUD2,
HSD17B1, SLC25A26, RIMS4, CHLSN, ZFP2, ECM1, ADAMTS17, STK39, MED4, TTBK1, TBP, BACE1, ADORA1, MS4A2, RAB34, KIF1C, CYP3A7, GALR3, LATS1, SUDS3, PAX5, MAPK14, MLLT6, INPP4A, DUSP5,
CORO1B, BTBD2, COL5A1, HADHA, NT5C1A, DHX29, MON1A, RXFP4, BICD2, NDUFA3, ZNF770, PCCB, RAD52, IDE, TUT7, KPNA2, PPFIBP2, NCK1, SPATC1, CEP85, ABCA1, CCDC186, FCER1A, SERF2, KMT5A,
CPM, LCORL, GRIN2A, KRT73, SYNDIG1L, CSGALNACT2, MYBPHL, MCTS1, SMAD1, CYB561, ACVR1, TMEM184C, WDTC1, KLHDC7A, ATP6V1G2, C5orf52, IWS1, SGO1, MED24, MDFIC, MRO, SUPT4H1, GNA12, RALGAPA1, NKIRAS1,
LMOD2, SKIC8, TM2D1, MYOG, LAMTOR3, RPUSD1, EHMT2, SVIL, ZNF266, GRIK4, ONECUT2, CBLB, TLK2, NAIF1, OSBPL8, KDM4C, GLIS3, SNX5, CYTL1, ICA1, NOM1, ARL14EPL, SSU72, GPR119, ZNF585A,
SIAH2, ACKR3, SCUBE3, NFIC, TFF1, DESI2, NTNG2, CIP2A, CLTC, PGAP6, NDUFB6, CAPN1, RBL2, RNF166, CCDC154, PARG, EMC10, SYNCRIP, GPKOW, UPK1A, KLHL41, FRRS1L, TLE6, FES, CLDN23,
PAXBP1, UBE2D1, CHIT1, GPR158, KDM3B, MPHOSPH9, NUP214, FYCO1, RTF2, AMZ1, ODR4, TTLL7, MARK1, PLCZ1, WARS1, PTPN3, GDF7, TNFAIP8, RSPH14, CPEB3, SEC14L1, CCDC80, APOBEC4, PLEKHA5, KIF13B,
PODN, GLT1D1, CDC37, MOB4, CTHRC1, KLHL38, PRR29, SKP2, NPHP4, MRFAP1, ATG4B, CISD3, LSMEM1, PTHLH, SYT7, MME, RHOBTB1, ZNF35, SRGAP2, SLC35D2, LMX1A, ERCC3, C1orf159, SERTAD1, IPMK,
HHIPL2, USP39, SGF29, ACAD11, KLHL12, PRSS36, CRY1, PPP1R14B, LARP6, PRDM15, ABLIM1, FUT2, HPGD, ARFGEF1, UBE4B, LDHC, RAPGEF1, SCRT2, GRAMD2A, PRRG1, EIF4E, CKAP2, POLR1C, MRPS25, BRMS1,
MRPL53, MAPK13, RNF182, TAF1B, ZNF274, SPA17, OXR1, GPR151, SUPV3L1, SOWAHD, MPEG1, CPD, AP1G2, BTBD10, CCDC87, ASPRV1, TTC39B, CHCHD7, INPP5E, AKT3, ZFC3H1, TMEM43, COX14, GFOD1, ABCA6,
EFCAB14, FBXW7, KLHL40, GLRX, OR3A3, PRADC1, HAUS3, HOXD10, TFDP2, NUP85, GSPT1, ACVR2A, ADAD1, TDP2, EXOC6B, DUSP12, CEP70, BRSK2, WNT11, KIAA0825, CDK16, SMG6, ABHD17A, CKM, FTH1,
SSNA1, GOLGA1, USP25, ENTREP2, WTAP, COXFA4L2, GPCPD1, TRAPPC3, LRRC47, MSANTD1, CCDC33, KRT222, GRB14, ATP6V1D, SLC12A6, MORN5, TTC21A, ATP5MG, LRP4, ZNF639, FGFBP3, OR7A17, TNKS2, SYNRG, C6orf120,
APOBEC2, PRR3, INPP5A, MECR, GNA14, ANAPC13, TRIML1, C19orf18, SPATA33, SEMA6B, AGTPBP1, IFNB1, ZP3, LPIN3, NADK2, RNF126, KRT18, MGAT3, POLE4, EMC7, MAP3K14, FSTL4, MTHFS, ANKRD12, HAUS5,
SLC25A46, CRIPT, TGFBR3, NDC80, PCDHA13, ARL4D, GLRX2, PPM1B, TTC23, PMM1, PDE3A, PORCN, LYSET, ERBIN, CACNG7, PC, MRPL16, PCDHGA2, ADAM18, ACP3, PABPC1, FNDC5, SLC3A2, LTB, MSANTD4,
R3HCC1L, ATP13A3, TMEM151B, TFEC, PCF11, SYCE2, BUD13, PLEKHM2, SCHIP1, RASL12, COG6, NOTCH4, RNMT, CDK5, LRP12, CCBE1, OTUB2, SLC24A4, PFN3, CFAP221, CLGN, RNF181, MEDAG, PPIL4, ADGRF2P,
PKLR, FAT1, CCDC13, LCAT, DCLK1, NEFL, PKD2, CDH12, SPATA18, SEC23A, PDRG1, FIZ1, TM4SF1, NEK7, ATG3, PTAR1, KCNN4, NDUFAF7, TMEM170A, ATAD2, WDR59, PREX2, LMNTD2, PACSIN3, GUCY1A2,
CITED2, TTC9, INPP1, LGALSL, GKN1, PNPLA5, ZNHIT1, ACOX2, GHITM, AFAP1, ZKSCAN3, MEGF9, CYP27B1, MCHR1, TCEAL5, CCDC88A, CBY2, TBC1D5, TNS3, TMEM151A, DAPK3, PPM1H, CCDC68, PSMD6, MRPL54,
WLS, ACER2, CHST9, DDHD2, NECTIN4, KATNIP, C1QTNF12, RPP14, COQ3, TRIM35, CIBAR1, LHFPL6, BBS1, SERPINA9, MIEF2
